Organism: Danio rerio
Source: Gene Ontology annotations
Aspect: biological process
Evidence codes: IMP mutant phenotype

Genes annotated directly (1):
- mstnb (myostatin b): acts upstream of or within negative effect, IMP (part of animal organ regeneration) PMID:29196619; IMP (part of animal organ regeneration; occurs in trabecular layer of ventricle) PMID:29196619

GO term: cardiac muscle myoblast proliferation
The multiplication or reproduction of cardiac muscle myoblasts, resulting in the expansion of a cardiac muscle myoblast cell population. A cardiac myoblast is a precursor cell that has been committed to a cardiac muscle cell fate but retains the ability to divide and proliferate throughout life.
Identifier: GO:0110021
Parent terms: is a myoblast proliferation
